Organism: Homo sapiens
Source: ChEA3 tissue library, pancreas
Content: genes co-expressed with the factor in samples of this tissue

Co-expressed genes (300):
KMT2C, REV3L, USF3, SETD2, AAK1, ATXN7, BRD10, TRIM33, MBD5, TET2, HELZ, PCM1, GPATCH2L, ZC3H6, PRR14L, RP11-274B21.1, EP300, CHD2, XRN1, SPEN, GATAD2B, ZNF292, ANKRD17, NIPBL, SOX5,
KMT2A, INO80D, JMJD1C, LRCH3, DENND4A, PHC3, NPM1P30, CPLANE1, PHF3, PHF21A, SPRED3, RICTOR, PCLO, PRDM2, ANKHD1, RLIMP1, HYDIN2, TAC4, RP11-382B18.5, ZNF280D, UBN2, RP11-1023L17.1, HIVEP1, BRD7P4, RP11-927P21.12,
TNRC6B, TPM3P1, MTRNR2L8, PBOV1, VPS13B, LHFPL5, NPIPB4, POU2F1, RPL12P20, AC069063.2, RP11-82O19.2, ATXN2, ZNF382, NHLRC2, RP11-1113L8.6, YLPM1, RP11-393I2.2, MTRNR2L6, LCOR, AGO3, CTD-2339M3.1, CEP68, MTRNR2L10, CNOT4, NCOA1,
ZNF462, OCLM, CACNA1D, MAPK6P3, RP1-130L23.1, ZNF571, AMMECR1LP1, PSMD8P1, ATP9B, RP11-271K11.5, ALMS1, SMG1P1, BPTF, ORC4, KANSL1, MTRNR2L12, PRRC2C, C3orf49, SMG1, PDS5B, FKBP1AP2, CACNA1C, RBBP6, ABI2, FRY,
PPP2R2B, SLC24A1, TENM1, HADHAP1, FAM241A, MTND4P14, MASP2, RP11-332O19.2, ATP6V0A2, HMGB3P7, SUMO2P14, INVS, MTND5P26, APC, EEF1B2P7, POU6F2, KMT2E, RP11-759A9.2, MARF1, BTBD18, ST18, RFKP1, RP11-927P21.6, ZNF442, BCLAF3,
BLOC1S6, ITSN2, KLF7, MDM4, DDX18P1, RUNX1T1, RPRD2, LRRTM2, REL, ZNF774, RBM26, NUTM2HP, KCNJ6, CLIP3, DSCAM, ZNF782, LRRC37B, DAO, MFSD1P1, PHIP, LINC01347, CTD-2560C21.1, EIF4ENIF1, ZNF655, GRIA3,
HNRNPRP1, BRAF, MTRNR2L1, RP11-573M3.3, OLA1P1, GPR75, AL596220.1, ZDHHC14, NCBP3, PABPC1P11, RP11-568G11.4, SETBP1, LATS1, CACNB2, USP34, CCDC186, MTND2P2, ZC3H14, LRRC37A3, SH3BP5, HSPE1P28, VPS13A, AC009060.1, AKAP6, MTCO3P2,
COX6CP13, SKINT1L, FAM167A, CIR1P2, ZNF37A, TAS2R15P, EFCAB5, MTND5P14, ZBTB37, ITPR1, BACH2, MTND1P11, MTCO1P11, ARID1B, NUP214, PIAS1, KAT6A, LRP2BP, CTA-298G8.2, BMS1P1, DMTF1, HECTD4, ASB15, RP11-548H18.2, RP11-677N16.1,
AC008074.1, FOXP1, RALGAPA1P1, RP11-571F15.2, NF1, ERC1, NECTIN4-AS1, NPY6RP, MTND5P2, MORF4L1P1, ZNF264, OMG, RFX7, PER2, PCDHGA8, ELF2, GIGYF2, VPS13C, ETV6, CNKSR3, RP11-30B1.1, AK9, AGO2, RP11-289A15.1, DDX3P1,
MAP1B, SPATA6L, OR4A14P, SLC10A5, USP8, CEP350, WDFY3, NFX1, GPR135, HSPD1P11, MYCBP2, ATP5MFP6, RP11-713H12.2, NSD3, NAIP, ACKR2, RP11-1109M24.14, CLIP1, CABS1, EYS, RP11-384L8.2, HNRNPA1P29, MIA2, EMSY, AC004893.10,
AC024067.1, RP11-529H22.1, MORC4, RP11-383J24.2, RP11-226E21.4, DAPK2, BAZ2B, PLET1, MTCYBP32, ZNF585B, RPL7P39, RP11-247I13.6, MTCYBP3, ZNF407, WDR19, RP11-182I10.1, MTND1P5, TIGIT, DST, KCNAB1, DIP2C-AS1, PTH2R, MTCO3P35, NAV1, BRCC3P1,
ARHGEF12, RP11-359I18.1, RP11-317F20.2, NCOA6, WDFY2, AL023875.1, ARID2, NPIPB6, SHPRH, KCTD9P5, GPRIN3, NANOGP5, AC090154.1, MLLT10, GSG1, RP11-537I16.2, CTD-2325K12.1, EBLN2, RIMKLBP1, AC073333.1, RNF150, NMNAT2, FCF1P4, ZNF746, SUMO2P8

Transcription factor: ASH1L (ASH1 like histone lysine methyltransferase)
